Organism: Homo sapiens
Source: Enrichr library lncHUB lncRNA Co-Expression
Set type: genes whose expression correlates most with the named gene across public RNA-seq samples
Resource: https://amp.pharm.mssm.edu/lnchub/

Genes (100):
USP17L26, ELOA2, USP17L21, OR2M5, GJE1, USP17L29, OR5AR1, IGF2, OR4X1, MYOCOS, USP17L11, SLC60A2, USP17L7, USP17L19, USP17L28, OR12D3, OR2M7, OR4C5, USP17L12, OR6Y1, NPPC, OR1S2, USP17L24, PDE10A, CDCP2,
TAS2R39, OR8H2, DLK1, OR52M1, OR5AS1, INS-IGF2, PRAMEF18, USP17L27, WDR74, OR2T35, ELOA3BP, IFNA4, OR6K6, ELOA3DP, KRTAP27-1, ZCCHC13, OR4D5, ELOA3P, OR2Z1, OR6Q1, USP17L22, KRTAP6-3, OR13C8, PREX2, SSTR5,
USP17L20, OR10G3, OR8B12, OR51V1, OR2T34, ZIM3, CBLL2, OR1N2, OR2T27, OR2T11, OR14J1, USP17L5, OR5W2, USP17L18, ADAM30, TRAPPC5, USP17L23, USP17L13, NICOL1, OR1S1, DNPH1, USP17L30, OR10W1, OR4D11, OR5L1,
USP17L15, ECEL1, OR4K5, OR9Q2, FAM236C, DEFB116, C20orf173, CIMAP1A, OR8U3, ZNF611, LRTM3, OR1A1, OR2T2, ALPK2, CCT8L2, SLC36A3, USP17L2, OR52B2, OR2F2, ASB18, USP17L25, OR5L2, OR52A1, OR1L6, OR10C1

Gene set: LINC00841
